microRNA set: Colon Specific
Species: Homo sapiens
Database: miEAA, TAM TissueSpecific precursor

microRNAs (6):
hsa-mir-200b, hsa-mir-192, hsa-mir-215, hsa-mir-200a, hsa-mir-31, hsa-mir-490
